Organism: Candida albicans SC5314
Source: Gene Ontology annotations
Aspect: biological process
Evidence codes: IEA electronic annotation

Genes annotated directly (1):
- ZRC1: acts upstream of or within, IEA

GO term: response to zinc ion starvation
Any process that results in a change in state or activity of a cell or an organism (in terms of movement, secretion, enzyme production, gene expression, etc.) as a result of a starvation stimulus, deprivation of zinc ion.
Identifier: GO:0120127
Parent terms: is a response to metal ion starvation
